Organism: Homo sapiens
Source: Enrichr library Elsevier Pathway Collection
Set type: genes taking part in a curated pathway
Resource: http://www.transgene.ru/disease-pathways/

Genes (27):
- ATP2A3 (ATPase sarcoplasmic/endoplasmic reticulum Ca2+ transporting 3)
- GPX1 (glutathione peroxidase 1)
- NFATC2 (nuclear factor of activated T cells 2)
- RYR3 (ryanodine receptor 3)
- CDK5R1 (cyclin dependent kinase 5 regulatory subunit 1)
- CDK5 (cyclin dependent kinase 5)
- KAT5 (lysine acetyltransferase 5)
- APOE (apolipoprotein E)
- ATP2A1 (ATPase sarcoplasmic/endoplasmic reticulum Ca2+ transporting 1)
- NOS1 (nitric oxide synthase 1)
- ATP2A2 (ATPase sarcoplasmic/endoplasmic reticulum Ca2+ transporting 2)
- BACE1 (beta-secretase 1)
- CHRM1 (cholinergic receptor muscarinic 1)
- PSEN1 (presenilin 1)
- APP (amyloid beta precursor protein)
- MCU (mitochondrial calcium uniporter)
- ITPR1 (inositol 1,4,5-trisphosphate receptor type 1)
- CHRNA7 (cholinergic receptor nicotinic alpha 7 subunit)
- APBB1 (amyloid beta precursor protein binding family B member 1)
- CAT (catalase)
- LRP8 (LDL receptor related protein 8)
- RELN (reelin)
- MAPT (microtubule associated protein tau)
- BAD (BCL2 associated agonist of cell death)
- CYCS (cytochrome c, somatic)
- CALHM1 (calcium homeostasis modulator 1)
- GNAQ (G protein subunit alpha q)

Gene list: Ca2+ Toxicity in Neurons
